# congenital contractural arachnodactyly

Organism: Xenopus laevis
Source: Alliance of Genome Resources disease annotations
Evidence codes: IEA electronic annotation

A distal arthrogryposis characterized by contractures, arachnodactyly, scoliosis, and crumpled ears that has material basis in heterozygous mutation in the FBN2 gene on chromosome 5q23.3.

Associated genes (2):
- fbn2.L (fibrillin 2 (congenital contractural arachnodactyly) L homeolog): implicated via orthology, IEA based on FBN2 (Hsa)
- fbn2.S (fibrillin 2 (congenital contractural arachnodactyly) S homeolog): implicated via orthology, IEA based on FBN2 (Hsa)

Identifier: DOID:0111595
Synonyms: Beals-Hecht syndrome; Beals syndrome; CCA; contractural arachnodactyly, Beals type; DA9; distal arthrogryposis type 9
Parent terms: is a distal arthrogryposis; is a autosomal dominant disease; is a physical disorder; is a Arachnodactyly; is a Contracture
